microRNA set: Wdr76
Species: Mus musculus
Database: miEAA, miRTarBase mature

microRNAs (1):
- mmu-miR-1191a
